Hydroxy radical elimination (HYRE)
Therapeutic Target Database, clinical trial target



Drugs by highest clinical status
Phase 2: HD-003 (modulator)
